microRNA set: CUL2
Species: Homo sapiens
Database: miEAA, miRTarBase mature

microRNAs (20):
hsa-let-7b-5p, hsa-miR-100-5p, hsa-miR-1267, hsa-miR-1277-5p, hsa-miR-15a-5p, hsa-miR-15b-5p, hsa-miR-16-5p, hsa-miR-190a-3p, hsa-miR-195-3p, hsa-miR-195-5p, hsa-miR-30c-5p, hsa-miR-3163, hsa-miR-410-3p, hsa-miR-424-5p, hsa-miR-4326, hsa-miR-5011-5p, hsa-miR-574-3p, hsa-miR-656-3p, hsa-miR-93-3p, hsa-miR-99a-5p
